# hypothalamus development

Organism: Rattus norvegicus
Source: Gene Ontology annotations
Aspect: biological process
Evidence codes: IEA electronic annotation; IEP expression pattern; ISO sequence orthology

The progression of the hypothalamus region of the forebrain, from its initial formation to its mature state.

Genes annotated directly (19):
- Bax (BCL2 associated X, apoptosis regulator): acts upstream of or within, ISO
- Bloc1s6 (biogenesis of lysosomal organelles complex 1 subunit 6): involved in, IEA
- Crh (corticotropin releasing hormone): involved in, IEP PMID:20002962
- Crhr1 (corticotropin releasing hormone receptor 1): involved in, IEP PMID:20002962; IEA
- Crhr2 (corticotropin releasing hormone receptor 2): involved in, IEP PMID:20002962; IEA
- Cyp19a1 (cytochrome P450, family 19, subfamily a, polypeptide 1): involved in, IEP PMID:15804399
- Esr2 (estrogen receptor 2): involved in, IEP PMID:12960049
- Ets1 (ETS proto-oncogene 1, transcription factor): involved in, IEP PMID:8946059
- Grin1 (glutamate ionotropic receptor NMDA type subunit 1): involved in, IEP PMID:19361480
- Grin3a (glutamate ionotropic receptor NMDA type subunit 3A): involved in, IEP PMID:19361480
- Grin3b (glutamate ionotropic receptor NMDA type subunit 3B): involved in, IEP PMID:19361480
- Gsx1 (GS homeobox 1): acts upstream of or within, ISO
- Myc (MYC proto-oncogene, bHLH transcription factor): involved in, IEP PMID:23291449
- Ncoa1 (nuclear receptor coactivator 1): involved in, IEP PMID:12551846
- Rax (retina and anterior neural fold homeobox): acts upstream of or within, ISO
- Reln (reelin): involved in, IEP PMID:10436054
- Srd5a1 (steroid 5 alpha-reductase 1): involved in, IEP PMID:15804399; IEP PMID:8770891
- Srd5a2 (steroid 5 alpha-reductase 2): involved in, IEP PMID:15804399
- Uqcrq (ubiquinol-cytochrome c reductase, complex III subunit VII): involved in, IEA; ISO

Genes annotated directly: involved in, ISO (5):
Ctnnb1, Nkx2-1, Nkx2-6, Rab3gap1, Sox3

Further genes annotated to more specific terms (16):
- Nrp2 (neuropilin 2)
- Nhlh2 (nescient helix loop helix 2)
- Ndnf (neuron-derived neurotrophic factor)
- Nrp1 (neuropilin 1)
- Otp (orthopedia homeobox)
- Sema3e (semaphorin 3E)
- Ubb (ubiquitin B)
- Plxna3 (plexin A3)
- Prdm13 (PR/SET domain 13)
- Pou3f2 (POU class 3 homeobox 2)
- Plxna1 (plexin A1)
- Sema3a (semaphorin 3A)
- Foxb1 (forkhead box B1)
- Prop1 (PROP paired-like homeobox 1)
- Hap1 (huntingtin-associated protein 1)
- Pitx2 (paired-like homeodomain 2)

Identifier: GO:0021854
Parent terms: is a animal gross anatomical part developmental process; part of diencephalon development; part of limbic system development
Child terms with annotated genes: hypothalamus cell migration (9); hypothalamus cell differentiation (14)
